# regulation of resting membrane potential

Organism: Mus musculus
Source: Gene Ontology annotations
Aspect: biological process
Evidence codes: IEA electronic annotation; IMP mutant phenotype; ISO sequence orthology; ISS sequence or structural similarity

Any process that modulates the establishment or extent of a resting potential, the electrical charge across the plasma membrane, with the interior of the cell negative with respect to the exterior. The resting potential is the membrane potential of a cell that is not stimulated to be depolarized or hyperpolarized.

Genes annotated directly (12):
- Clcn2 (chloride channel, voltage-sensitive 2): involved in, IMP PMID:20357128
- Cntf (ciliary neurotrophic factor): involved in, ISO
- Kcnj10 (potassium inwardly-rectifying channel, subfamily J, member 10): acts upstream of or within, IMP (occurs in Mueller cell; occurs in retina) PMID:10908613; IMP (occurs in astrocyte; occurs in pre-botzinger complex) PMID:16306174; IMP (occurs in astrocyte; occurs in hippocampus) PMID:17942730; IMP (occurs in oligodendrocyte; occurs in corpus callosum) PMID:17942730
- Kcnk1 (potassium channel, subfamily K, member 1): involved in, ISS; IEA; ISO
- Kcnk13 (potassium channel, subfamily K, member 13): involved in, IMP PMID:29290552
- Kcnk3 (potassium channel, subfamily K, member 3): involved in, ISO; IEA
- Kcnk6 (potassium inwardly-rectifying channel, subfamily K, member 6): acts upstream of or within, IMP (occurs in vascular associated smooth muscle cell) PMID:21876070
- Kcnk9 (potassium channel, subfamily K, member 9): involved in, IMP PMID:30416196
- Nalcn (sodium leak channel, non-selective): involved in, IMP PMID:17448995
- Psen1 (presenilin 1): acts upstream of or within, IMP PMID:15548218
- Sertm2 (serine rich and transmembrane domain containing 2): involved in, IMP PMID:40108405
- Trem2 (triggering receptor expressed on myeloid cells 2): involved in, IMP (occurs in microglial cell) PMID:29518356

Identifier: GO:0060075
Synonyms: regulation of resting potential
Parent terms: is a regulation of membrane potential
